Gene set: Gastrointestinal Dysmotility
Species: Homo sapiens
Database: Harmonizome dataset DisGeNET Gene-Phenotype Associations
Description: Abnormal intestinal contractions, such as spasms and intestinal paralysis, related to the loss of the ability of the gut to coordinate muscular activity because of endogenous or exogenous causes. (Human Phenotype Ontology, HP_0002579)
Link: https://www.disgenet.org/browser/0/1/0/C1836923
Set type: phenotype
Association: gene-phenotype associations curated from genetic association studies
Measurement: genetic association by data aggregation from genome-wide association and other genetic association studies

Genes (28):
- WFS1 (wolframin ER transmembrane glycoprotein)
- TYMP (thymidine phosphorylase)
- CDK4 (cyclin dependent kinase 4)
- AFG2A (AAA ATPase AFG2A)
- SGSH (N-sulfoglucosamine sulfohydrolase)
- DDIT3 (DNA damage inducible transcript 3)
- PRSS1 (serine protease 1)
- CPT2 (carnitine palmitoyltransferase 2)
- CTRC (chymotrypsin C)
- LAMA1 (laminin subunit alpha 1)
- BPTF (bromodomain PHD finger transcription factor)
- SLC35A2 (solute carrier family 35 member A2)
- SPINK1 (serine peptidase inhibitor Kazal type 1)
- FLVCR1 (FLVCR choline and heme transporter 1)
- NMNAT1 (nicotinamide nucleotide adenylyltransferase 1)
- VPS11 (VPS11 core subunit of CORVET and HOPS complexes)
- B2M (beta-2-microglobulin)
- FUS (FUS DNA/RNA binding protein)
- DHCR7 (7-dehydrocholesterol reductase)
- HMGA2 (high mobility group AT-hook 2)
- PIGQ (phosphatidylinositol glycan anchor biosynthesis class Q)
- POLG (DNA polymerase gamma, catalytic subunit)
- TXN2 (thioredoxin 2)
- SON (SON DNA and RNA binding protein)
- QRICH1 (glutamine rich 1)
- MDM2 (MDM2 proto-oncogene)
- CFTR (CF transmembrane conductance regulator)
- ST3GAL5 (ST3 beta-galactoside alpha-2,3-sialyltransferase 5)
